Organism: Homo sapiens
Source: Human Phenotype Ontology gene annotations

Genes with this phenotype in their diseases (28):
- ALX3 (ALX homeobox 3): frontorhiny (OMIM:136760)
- ATP6V1E1 (ATPase H+ transporting V1 subunit E1): autosomal recessive cutis laxa type 2C (OMIM:617402, 2/2)
- CILK1 (ciliogenesis associated kinase 1): endocrine-cerebro-osteodysplasia syndrome (OMIM:612651, 5/6)
- DVL1 (dishevelled segment polarity protein 1): Autosomal dominant Robinow syndrome (ORPHA:3107, frequent)
- DVL3 (dishevelled segment polarity protein 3): Autosomal dominant Robinow syndrome (ORPHA:3107, frequent)
- EPG5 (ectopic P-granules 5 autophagy tethering factor): Vici syndrome (OMIM:242840, 4/27)
- FAM20C (FAM20C golgi associated secretory pathway kinase): Osteosclerotic bone dysplasia (ORPHA:1832, very frequent)
- FOXA2 (forkhead box A2): Combined pituitary hormone deficiencies, genetic forms (ORPHA:95494, very rare)
- FZD2 (frizzled class receptor 2): Autosomal dominant Robinow syndrome (ORPHA:3107, frequent)
- GLI2 (GLI family zinc finger 2): Combined pituitary hormone deficiencies, genetic forms (ORPHA:95494, very rare)
- HESX1 (HESX homeobox 1): Combined pituitary hormone deficiencies, genetic forms (ORPHA:95494, very rare)
- LBR (lamin B receptor): Pelger-Huet anomaly (OMIM:169400, 1/1)
- LHX4 (LIM homeobox 4): Combined pituitary hormone deficiencies, genetic forms (ORPHA:95494, very rare)
- MAU2 (MAU2 sister chromatid cohesion factor): Cornelia de Lange syndrome 7 (OMIM:621570, 1/11)
- NUAK2 (NUAK family kinase 2): anencephaly 2 (OMIM:619452, 1/2)
- OTX2 (orthodenticle homeobox 2): Combined pituitary hormone deficiencies, genetic forms (ORPHA:95494, very rare)
- PITX1 (paired like homeodomain 1): clubfoot (OMIM:119800, 1/3)
- POU1F1 (POU class 1 homeobox 1): Combined pituitary hormone deficiencies, genetic forms (ORPHA:95494, very rare)
- PROP1 (PROP paired-like homeobox 1): Combined pituitary hormone deficiencies, genetic forms (ORPHA:95494, very rare)
- PTCH1 (patched 1): holoprosencephaly 7 (OMIM:610828, 3/12)
- SIX3 (SIX homeobox 3): holoprosencephaly 2 (OMIM:157170)
- SLC2A10 (solute carrier family 2 member 10): Arterial tortuosity syndrome (ORPHA:3342, frequent)
- STAG2 (STAG2 cohesin complex component): Holoprosencephaly 13, X-linked (OMIM:301043, 1/12)
- TGIF1 (TGFB induced factor homeobox 1): holoprosencephaly 4 (OMIM:142946, 2/2)
- TWIST1 (twist family bHLH transcription factor 1): Sweeney-Cox syndrome (OMIM:617746, 1/2)
- WNT5A (Wnt family member 5A): Autosomal dominant Robinow syndrome (ORPHA:3107, frequent)
- ZRSR2 (zinc finger CCCH-type, RNA binding motif and serine/arginine rich 2): orofaciodigital syndrome 21 (OMIM:301132, 2/8)
- ZSWIM6 (zinc finger SWIM-type containing 6): Acromelic frontonasal dysplasia (ORPHA:1827, very frequent)

Phenotype: Median cleft palate
Cleft palate of the midline of the palate.
Identifier: HP:0009099
Synonyms: Central cleft palate; Midline cleft palate
Parent terms: is a Cleft palate
